Gene list: Decreased circulating ACTH level
Species: Homo sapiens
Database: Enrichr library DisGeNET
Set type: genes associated with a disease
Resource: https://www.disgenet.org

Genes (14):
LHX4, HESX1, PDE11A, GNAS, POU1F1, GLI2, OTX2, SOX3, PRKAR1A, PROP1, CDH23, MEN1, NFKB2, AIP
